microRNA set: GO0014049 positive regulation of glutamate secretion
Species: Mus musculus
Database: miEAA, miRWalk GO mature

microRNAs (13):
- mmu-miR-101a-3p
- mmu-miR-142a-3p
- mmu-miR-17-5p
- mmu-miR-19b-3p
- mmu-miR-223-3p
- mmu-miR-301b-3p
- mmu-miR-30e-5p
- mmu-miR-324-3p
- mmu-miR-362-5p
- mmu-miR-425-5p
- mmu-miR-433-3p
- mmu-miR-9-5p
- mmu-miR-96-5p
